Organism: Homo sapiens
Source: Harmonizome dataset CTD Gene-Disease Associations
Set type: disease
Association: gene-disease associations by manual literature curation
Measurement: association by literature curation

Genes (570):
ICAM1, NGF, CXCL1, TRPA1, SPON2, CALCA, CCL2, VIP, TAC1, PTGS1, IL13, ADAM33, IL1RN, IL4, IL1B, TNF, IL6, IFNG, CCL11, CXCL8, IL5, IL10, MUC5AC, MMP9, CCL3,
MAPK3, MAPK1, IL12B, CSF2, CXCL10, MGST1, NOS2, ALB, SELP, EGFR, EDN1, MPO, HMOX1, FOS, VEGFA, BAX, NOS3, CYSLTR1, RHOA, NFKBIA, TGFB1, CCL5, IL2, CASP3, ODC1,
CAV1, CD22, FCER1G, MMP2, COL1A1, PLA2G4A, VCAM1, ADRB2, PCNA, CCL17, CAT, PTGS2, GSTP1, SFTPD, TFRC, CXCL2, TIMP1, HMGCS1, ID2, CD44, HSPA1A, PIK3R1, CCL20, GSTM1, IGFBP3,
CCL4, NFKB1, PECAM1, FAS, IL33R, SOD1, IL2RB, PER2, IL18, CCND3, PTPRCAP, CTNNB1, EPX, DDIT3, AREG, SGK1, S100A4, PLAUR, C3, TBX21, CCNE1, FOSL1, INHBA, NRN1, CCNA2,
YWHAE, DBP, CASP1, MS4A1, F7, APP, CCL7, GRK3, NR4A1, MAPK14, ABCA1, IL1A, JUN, SLC1A3, S100A8, PRKCB, CCR5, ADM, TLR2, FABP1, LEP, CH25H, APOE, IL17A, CLU,
FGF2, NFIL3, VDAC1, NCF2, CEBPB, HSPA1B, LTF, MCM5, CXCL9, SIRPA, ADIPOQ, SELE, DNAJA1, AKT1, DUSP1, CKMT2, GSR, PPARG, CAMK4, CASP9, ATP1A1, HSF1, PRMT1, CDH1, HSPB1,
CTSB, CCL22, RNASE3, CD14, TNFRSF1B, PDGFRA, LRIG3, HPGD, PTPRC, SERPINA3, HSP90AB1, EEF2, CKS1B, MYC, GCLC, SERPINE1, BMAL1, CD47, CASP4, EGR1, FN1, F2, SLC22A8, AQP3, CCND1,
RELA, NOS1, APOD, ALOX5, SOD2, IRF1, LOX, CSF2RA, POLR1B, LDLR, ABCC1, TNFRSF1A, PLA2G2C, GSTT1, GALK1, BCL2, SYP, MAP2K1, STXBP1, AGT, ALOX5AP, KIF23, ISG15, HSD11B2, ANXA2,
CYP11A1, CD74, SULT1A1, ADRB1, MUC16, CPNE5, CYBB, DNAJA4, PYCARD, STAT1, BIRC5, CHIA, LY86, CDKN1A, UCP1, BDKRB2, GADD45A, BLNK, VEGFC, ANXA1, EDNRB, GPX3, PPBP, NR1D1, BAK1,
GZMA, CD4, ALPL, PHGDH, CYP2F1, PPIB, CBL, CCL19, TNFSF10, FILIP1, CYP1A1, PTP4A1, CXCR4, NR3C2, CYP51A1, PLA1A, DUSP2, CYSLTR2, ATP5F1B, IL12A, HGF, LCN2, MGLL, VLDLR, H19,
BCL2L1, FCER2, CXCL5, SPON1, GPAT3, SCARB1, TF, IGFBP2, PTAFR, PSMD12, PRUNE2, SYT2, ACE, CCT2, GCLM, CYP2S1, SAA3P, TSC22D3, CD2, HSP90AA1, HSPA4, CFI, NAT1, ATF3, CCN5,
B2M, ARG2, REG3G, ERBIN, CD5, CD86, FDPS, ESR1, TLR3, C5, MYO1B, ADCY8, MCOLN2, IL7, SLC16A3, IGF1, FCER1A, ACTG2, MMP14, CREB1, MT2A, PSMA4, TP53, HSPD1, HMGCS2,
CDK1, PTGER2, UBR4, AP2B1, PPARA, HAS2, FDFT1, SQLE, IL33, CLEC4A, CACNB3, AMPH, ACTN2, BCL2L13, COPE, S100A9, METRNL, EDNRA, MUC1, SLPI, THOP1, HSPA8, SPP1, CCN2, MMP1,
RRAD, PTGER3, ENO3, GNAZ, PXDN, MR1, GAPDH, TOP2A, GRIN1, BAD, CSF3R, MAPK8, ALCAM, RAD51, ACSL4, AQP4, DUSP4, DEDD2, WIF1, CDC20, SIGLEC1, MRGPRF, TNN, HELLS, EPHX2,
ID3, PLA2G7, ROR1, G3BP1, PPID, NR3C1, PER1, NFKBIZ, CSTB, MAF, TYMP, NPPB, BCL2L11, SLC7A11, FKBP4, RNF32, HSPA5, ACSL1, PLA2G1B, AARS1, IL12RB1, IER3, IRS1, ANGPTL4, HDC,
RRM1, CSF3, ITGAM, TFF2, OMD, UGCG, NCKAP5, SLC2A12, NUCKS1, PRICKLE1, MARCO, CALCRL, PPP1R15A, NPY, CENPK, PIGR, MME, HHIP, MYL1, TUBA1A, SEC14L3, GSTM5, TPM3, CPT1B, NCF1,
CD53, SLC26A4, HLF, TXN, NUPR1, DUSP5, CRYAB, ACTA2, MMP13, IL4R, LTC4S, ACOT7, MARCKSL1, GATA3, GSTT2, KIT, TGFBR1, STAT3, PTPRG, TRIB3, NPPC, CLEC7A, CD274, CLCA1, CAVIN2,
JAG1, AGTR1, ABCB1, GSTM3, CCR3, BUB1, LTA4H, CSF2RB, UBE2B, ATF4, ACTB, CX3CL1, PSAT1, CD38, HMGCR, CYP2E1, PLPP1, TTN, IQGAP2, FABP3, NFE2L2, LAMP3, FABP5, MYH7, ADRA1B,
FADD, TNFAIP6, CDKN2B, HYDIN, EFTUD2, DICER1, UNC5B, PSMB6, CD72, PLPP6, CTSD, SERPINB2, GNA13, LRG1, STEAP4, SCD, ACLY, GHR, CXCL12, IFI27, SLC24A4, DBF4, FFAR2, RAB40C, LY96,
ALDH2, BANK1, ZRANB3, CP, BDNF, CDCA7, BASP1, CD80, HDAC1, ENPP2, HNF4A, CCR2, LIF, ADORA2A, KLF4, HNMT, STAT5B, MMP8, FAT3, ORM1, IL2RA, SGCG, ABCC4, PLIN2, CLEC3B,
MCOLN3, ATF2, KCNJ8, NT5DC2, CHI3L1, ITGAX, MAP3K6, GPR17, NQO1, PDLIM1, PDE4D, PTGR1, NOX4, IGHE, CD19, CAMSAP2, VGLL3, ICOS, MSMO1, MCM2, HMCN1, STING1, XRRA1, SFTPC, CD8A,
PTN, F8, LRP2, TRAF6, PFKL, MCM6, CD300E, GGT1, EIF2S1, ACADM, THRA, GRIN2A, ADORA3, SERPINB5, IRF9, GSK3B, FNDC1, SLC22A2, AHSG, VCP, PSMB2, MB, GRIN2B, IDI1, JUP,
ITGB2, H3-3B, F2R, PRKCA, GSTM2, GCH1, ASPH, SRC, TK1, USP53, JAM3, GSTA3, PTGIS, RPS19, FKBP5, FOSB, NR4A2, TCF19, CXCL11, CRP

Gene set: Bronchial Hyperreactivity
A chronic respiratory disease manifested as difficulty breathing due to the narrowing of bronchial passageways.. Tendency of the smooth muscle of the tracheobronchial tree to contract more intensely in response to a given stimulus than it does in the response seen in normal individuals. This condition is present in virtually all symptomatic patients with asthma. The most prominent manifestation of this smooth muscle contraction is a decrease in airway caliber that can be readily measured in the pulmonary function laboratory.|A form of bronchial disorder with three distinct components: airway hyper-responsiveness (RESPIRATORY HYPERSENSITIVITY), airway INFLAMMATION, and intermittent AIRWAY OBSTRUCTION. It is characterized by spasmodic contraction of airway smooth muscle, WHEEZING, and dyspnea (DYSPNEA, PAROXYSMAL).|A bronchial disease that is characterized by chronic inflammation and narrowing of the airways, which is caused by a combination of environmental and genetic factors resulting in recurring periods of wheezing (a whistling sound while breathing), chest tightness, shortness of breath, mucus production and coughing. The symptoms appear due to a variety of triggers such as allergens, irritants, respiratory infections, weather changes, excercise, stress, reflux disease, medications, foods and emotional anxiety. (Experimental Factor Ontology, EFO_0000270)
Link: http://ctdbase.org/detail.go?type=disease&acc=MESH:D016535
